intrinsic apoptotic signaling pathway in response to hypoxia
Homo sapiens, Gene Ontology annotations

The series of molecular signals in which an intracellular signal is conveyed to trigger the apoptotic death of a cell. The pathway is induced in response to hypoxia (lowered oxygen tension). Hypoxia, defined as a decline in O2 levels below normoxic levels of 20.8 - 20.95%, results in metabolic adaptation at both the cellular and organismal level. The pathway ends when the execution phase of apoptosis is triggered.

Identifier: GO:1990144
Parent terms: is a intrinsic apoptotic signaling pathway; part of cellular response to hypoxia
Aspect: biological process
Evidence codes: IEA electronic annotation; IMP mutant phenotype

Genes annotated directly (2):
- BNIP3 (BCL2 interacting protein 3): involved in, IMP PMID:20436456
- ATF2 (activating transcription factor 2): involved in, IEA
